subacute progressive viral hepatitis
Homo sapiens, Harmonizome dataset HPO Gene-Disease Associations

Link: http://compbio.charite.de/hpoweb/showterm?id=HP:0006572
Set type: phenotype
Association: gene-phenotype associations by mapping disease genes to disease phenotypes
Measurement: association by data aggregation

Genes (9):
PIK3CA, APC, MET, IGF2R, CTNNB1, AXIN1, PDGFRL, TP53, CASP8
